GO term: cell adhesion molecule production
Species: Homo sapiens
Database: Gene Ontology annotations
Description: The appearance of a cell adhesion molecule due to biosynthesis or secretion.
Identifier: GO:0060352
Parent terms: is a cellular process
Aspect: biological process
Evidence codes: IDA direct assay; IMP mutant phenotype

Genes annotated directly (3):
- GCNT1 (glucosaminyl (N-acetyl) transferase 1): involved in, IMP PMID:23027862
- GOLPH3 (golgi phosphoprotein 3): involved in, IMP PMID:23027862
- PPIA (peptidylprolyl isomerase A): involved in, IDA PMID:15130913
